# extrathymic T cell selection

Organism: Canis lupus familiaris
Source: Gene Ontology annotations
Aspect: biological process
Evidence codes: IEA electronic annotation

The process of T cell selection that occurs in extrathymic locations, often resulting T cells of distinct specificities from those selected in the thymus.

Genes annotated directly (1):
- A0A8I3P6P0: involved in, IEA

Identifier: GO:0045062
Synonyms: extrathymic T lymphocyte selection; extrathymic T-cell selection; extrathymic T-lymphocyte selection
Parent terms: is a T cell selection; part of extrathymic T cell differentiation
